Organism: Homo sapiens
Source: miEAA, NPInter mature

microRNAs (48):
hsa-miR-103b, hsa-miR-1261, hsa-miR-1287-5p, hsa-miR-129-2-3p, hsa-miR-1290, hsa-miR-1294, hsa-miR-1299, hsa-miR-16-2-3p, hsa-miR-195-3p, hsa-miR-1976, hsa-miR-19a-3p, hsa-miR-19b-1-5p, hsa-miR-19b-2-5p, hsa-miR-2052, hsa-miR-2054, hsa-miR-26a-1-3p, hsa-miR-26a-2-3p, hsa-miR-296-3p, hsa-miR-29a-3p, hsa-miR-29b-2-5p, hsa-miR-3064-5p, hsa-miR-3144-3p, hsa-miR-3145-3p, hsa-miR-326, hsa-miR-330-3p,
hsa-miR-340-3p, hsa-miR-379-3p, hsa-miR-380-3p, hsa-miR-411-3p, hsa-miR-412-3p, hsa-miR-494-3p, hsa-miR-497-3p, hsa-miR-509-3p, hsa-miR-516b-3p, hsa-miR-548a-3p, hsa-miR-548e-3p, hsa-miR-548f-3p, hsa-miR-548g-3p, hsa-miR-556-3p, hsa-miR-578, hsa-miR-629-3p, hsa-miR-630, hsa-miR-634, hsa-miR-641, hsa-miR-647, hsa-miR-6504-5p, hsa-miR-876-3p, hsa-miR-889-3p

microRNA set: CAPN12
